Set: TG(20:4(8Z,11Z,14Z,17Z)/18:2(9Z,12Z)/20:4(8Z,11Z,14Z,17Z))
Species: Homo sapiens
Database: Harmonizome dataset HMDB Metabolites of Enzymes
Link: http://www.hmdb.ca/metabolites/HMDB55611
Set type: metabolite
Association: protein-metabolite associations by manual literature curation
Measurement: association by literature curation

Genes (34):
APOA1, APOA4, APOA5, APOB, APOC3, APOE, CD36, CEL, CES1, CETP, CPT1A, CPT1B, CPT2, DGAT1, DGAT2, LIPA, LIPC, LIPE, LIPF, LIPG, LPL, MGLL, MOGAT1, MOGAT2, MOGAT3,
MTTP, P4HB, PLB1, PNLIP, PNLIPRP1, PNLIPRP2, PNPLA3, PNPLA4, SLC27A1
